# ZFP64 (ZFP64 zinc finger protein)

Organism: Homo sapiens
Source: ChEA3, Enrichr query co-occurrence library
Content: the 300 genes that most often appear with the factor in gene lists submitted for enrichment analysis

Co-occurring genes (298):
NCOA3, LRIG1, PXDN, AURKB, HHAT, CELSR1, PRNP, ZFHX3, CHD6, DNPEP, ZMYND8, HOOK2, PITRM1, NCOR2, DDR2, BHLHE40, TNS3, MYC, EGR1, ITM2C, TRAF3, SULF2, ARID5B, PRKCSH, POLR1G,
PDPK1, PKN1, MRTFA, RUNX1, DUSP6, POLR1B, MAFB, FLNB, JUN, PIGU, CTDSP2, ZFP36L1, PIK3R1, FANCA, FOXP1, BCL11A, HOOK1, TCF7L2, DST, PTCH1, SMAD3, TBL1XR1, JARID2, GLI2, DLGAP4,
NR2F2, PMEPA1, GSE1, TGIF1, TRIB1, IGF1R, SMIM29, SPRED2, SOX4, ADNP, SPRY2, PLPPR3, NEDD4L, CD44, JAG1, AUTS2, ZHX2, RXRA, PATZ1, PTPRS, PBX1, FEM1C, HS6ST1, DIDO1, SEC14L1,
PTP4A3, TSHZ2, DPYSL2, PDE4DIP, ENC1, EFNA5, ZFP36L2, CHD7, CDK6, KLF4, MKI67, MYO10, NFATC2, CACNA1A, GNPDA1, ARID1B, IRS1, TLE1, CHEK2, CTBP2, IVNS1ABP, SGK1, PDE4D, AGAP1, FGFR2,
MELTF, TNRC18, WWOX, HMGA1, TLE4, LMNB1, PFKFB3, DAB2IP, CUX1, ETS1, EXT1, KCTD15, CHD9, ANK3, ZMIZ1, BCOR, DHX15, ELOVL6, MYH9, BMP7, MLF2, KLF6, NELL2, SH3BP4, SERPINB8,
EPRS1, WWC1, RNASE12, TRIO, PSAT1, NECTIN1, MEIS2, TCF7L1, GATD3, CDKN1A, GADD45B, CDCA7, FOSL2, CITED2, PLEC, SRC, MAP4K4, THBS1, TBX3, DLEC1, PKM, NEURL1, FAT1, TMPO, CDH4,
PLCB4, GNAS, GDF15, ID1, MECOM, NAV2, PARD3, EGLN3, NAV1, DHX8, CCND1, FGFR1, JADE2, TIAM1, ARID1A, IRS2, FOXP4, NOTCH1, CEBPB, MRPS12, FOXO3, TRIM2, DNMT3A, NUAK1, KCNMA1,
PTPN1, JADE1, NFIB, FSCN1, BCL2L1, BCL11B, TSC22D1, UCK2, ASPH, ACTB, ANKRD11, MSI2, SVIL, AFF3, LRRFIP1, FRMD4A, SHROOM3, SMAD7, PLXNA2, FNDC3B, KLF13, BIN1, BCAR3, CD9, RREB1,
CBX7, SGK3, CADM1, SOX9, PLK2, ARL4C, ABL1, GATA3, ZNF462, FOXK1, FKBP5, MYBL2, RARA, KDM5B, BCL2L11, NFIA, HIVEP2, SH3PXD2A, PREX1, KHDRBS3, RAPGEF1, TACC2, BCAR1, CEMIP2, EPHA4,
FZD9, TLE3, NDRG1, TRIB3, ITGA6, TGFBR2, ACTN1, KAT6B, SRCAP, ST3GAL1, ROBO1, EPHA2, TPM1, POPDC1, SALL4, COL18A1, PLPP3, ITPR1, RORA, LDLR, SLC19A1, ENAH, TBC1D2, PTPRF, SOX5,
DDIT4, EFNA2, MAF, CREB5, COBL, KLF12, SLC38A2, SMYD2, RCC2, MEIS1, BAIAP2, KIAA1217, ZEB2, RBMS1, SOX11, SYNJ2, VANGL1, FOXO1, NRP1, DNMT1, TCOF1, FN1, KIF26B, KHSRP, TJP2,
KLF9, AHNAK, JUNB, VIM, ECT2, VAV3, AHDC1, AEBP2, NFIC, PARP1, ASS1, LMNA, RNF220, SCARB1, SALL1, FOS, MAN2A1, SPRY4, SLC2A1, TNS1, NPPC, RGS2, CERS6
